# IFT-B1 complex (IFT)

Organism: Homo sapiens
Source: HGNC gene groups

The IFT-B1 complex consists of 9-10 stably associated core subunits. References: PMID:26912722.

Members (11):
- IFT22 (intraflagellar transport 22)
- IFT25 (intraflagellar transport 25)
- IFT27 (intraflagellar transport 27)
- IFT46 (intraflagellar transport 46)
- IFT52 (intraflagellar transport 52)
- IFT56 (intraflagellar transport 56)
- IFT70A (intraflagellar transport 70A)
- IFT70B (intraflagellar transport 70B)
- IFT74 (intraflagellar transport 74)
- IFT81 (intraflagellar transport 81)
- IFT88 (intraflagellar transport 88)

Identifier: HGNC group 1980
Parent terms: subgroup of IFT-B complex
